# AMP-activated protein kinase activity

Organism: Aspergillus nidulans FGSC A4
Source: Gene Ontology annotations
Aspect: molecular function
Evidence codes: IEA electronic annotation

Catalysis of the reaction: ATP + a protein = ADP + a phosphoprotein. This reaction requires the presence of AMP.

Genes annotated directly (1):
- snf4 (AMP-activated serine/threonine-protein kinase regulatory subunit SNF4): contributes to, IEA

Identifier: GO:0004679
Synonyms: 5'-AMP-activated protein kinase activity; protein kinase A activity
Parent terms: is a protein serine/threonine kinase activity
